Disease: microcephaly, short stature, and limb abnormalities
Species: Mus musculus
Database: Alliance of Genome Resources disease annotations
Description: An osteochondrodysplasia that is characterized by intrauterine growth retardation, microcephaly, variable short stature, and limb abnormalities mainly affecting the upper limb and radial ray and that has material basis in homozygous or compound heterozygous mutation in the DONSON gene on chromosome 21q22. Biallelic mutation in the DONSON gene can also cause microcephaly-micromelia syndrome, a more severe disorder that usually results in intrauterine or perinatal death.
Identifier: DOID:0081431
Synonyms: DONSON-related microcephaly-short stature-limb abnormalities spectrum; MISSLA
Parent terms: is a autosomal recessive disease; is a osteochondrodysplasia; is a Musculoskeletal Abnormalities
Evidence codes: IEA electronic annotation

Associated genes (1):
- Donson (downstream neighbor of SON): implicated via orthology, IEA based on DONSON (Hsa)
